Organism: Caenorhabditis elegans
Source: WormEnrichr library GO Biological Process 2018
Set type: genes annotated to a Gene Ontology biological process

Genes (68):
kin-36 kin-30 src-1 vab-1 ver-3 R09D1.12 kin-9 daf-2 pvf-1 cit-1.2 msp-77 F09A5.2 tlf-1 cyb-1 daf-7 wrm-1 cyh-1 strd-1 R09D1.13 tig-2 lars-1 flor-1 isp-1 kars-1 icp-1
ver-4 old-1 mlk-1 hen-1 W04G5.10 F59F5.3 tig-3 epg-7 W03A5.1 kin-16 F11E6.8 cic-1 let-23 egl-15 unc-129 ver-1 F09G2.1 cyb-3 svh-2 scd-2 rack-1 tap-1 clk-1 cam-1 tlk-1
kin-23 old-2 Y50D4B.6 daf-15 kin-15 B0252.1 dbl-1 gcn-1 pek-1 cit-1.1 gcn-2 ckk-1 ccnk-1 cyl-1 abcf-3 ndk-1 lin-18 svh-1

Set: positive regulation of protein phosphorylation (GO:0001934)
